Organism: Mus musculus
Source: miEAA, GO Annotations indirect mature

microRNAs (8):
- mmu-miR-5110
- mmu-miR-124-3p
- mmu-miR-761
- mmu-miR-680
- mmu-let-7a-5p
- mmu-miR-214-3p
- mmu-let-7e-5p
- mmu-miR-125a-5p

microRNA set: negative regulation of complement-dependent cytotoxicity (GO:1903660)
